Melanotic medulloblastoma
Homo sapiens, DisGeNET, all sources

UMLS: C1275668
Class: Neoplastic Process

Score 0.3 or more (43):
- APC (APC regulator of Wnt signaling pathway)
- ATOH1 (atonal bHLH transcription factor 1)
- BRCA2 (BRCA2 DNA repair associated)
- CCNE1 (cyclin E1)
- CDK6 (cyclin dependent kinase 6)
- CTNNB1 (catenin beta 1)
- DNMT1 (DNA methyltransferase 1)
- ERBB2 (erb-b2 receptor tyrosine kinase 2)
- ESR2 (estrogen receptor 2)
- FLI1 (Fli-1 proto-oncogene, ETS transcription factor)
- HIC1 (HIC ZBTB transcriptional repressor 1)
- MPL (MPL proto-oncogene, thrombopoietin receptor)
- MYC (MYC proto-oncogene, bHLH transcription factor)
- MYCL (MYCL proto-oncogene, bHLH transcription factor)
- MYCN (MYCN proto-oncogene, bHLH transcription factor)
- OTX2 (orthodenticle homeobox 2)
- PDGFRA (platelet derived growth factor receptor alpha)
- PIK3CG (phosphatidylinositol-4,5-bisphosphate 3-kinase catalytic subunit gamma)
- PTCH1 (patched 1)
- BRD2 (bromodomain containing 2)
- S100A4 (S100 calcium binding protein A4)
- S100A6 (S100 calcium binding protein A6)
- S100A10 (S100 calcium binding protein A10)
- SCG5 (secretogranin V)
- SKP2 (S-phase kinase associated protein 2)
- STAT3 (signal transducer and activator of transcription 3)
- VAV1 (vav guanine nucleotide exchange factor 1)
- KAT6A (lysine acetyltransferase 6A)
- BRD3 (bromodomain containing 3)
- PTCH2 (patched 2)
- IRS2 (insulin receptor substrate 2)
- SCML2 (Scm polycomb group protein like 2)
- RASSF1 (Ras association domain family member 1)
- KDM4B (lysine demethylase 4B)
- KDM4C (lysine demethylase 4C)
- BRD4 (bromodomain containing 4)
- PRAME (PRAME nuclear receptor transcriptional regulator)
- SUFU (SUFU negative regulator of hedgehog signaling)
- EHMT1 (euchromatic histone lysine methyltransferase 1)
- L3MBTL2 (L3MBTL histone methyl-lysine binding protein 2)
- L3MBTL3 (L3MBTL histone methyl-lysine binding protein 3)
- STRADA (STE20 related adaptor alpha)
- SMYD4 (SET and MYND domain containing 4)
